Disease: Acute intermittent porphyria
Species: Homo sapiens
Database: DisGeNET, all sources
UMLS: C0162565
Class: Disease or Syndrome

Score 0.3 or more (1):
HMBS

Score below 0.1, mostly text-mined (102):
ALAS1, PPOX, PRSS1, AIP, ALAD, CXCR5, CELA1, HLA-DRB1, SPINK1, UROD, AMY2A, CALCA, CFTR, IFNA1, IFNA13, KRAS, LTA, LTBR, TLR4, TNF, FOXP3, IL33, ABCF1, ALAS2, APOA2,
ARSA, B2M, CA2, CALCB, CAT, MS4A1, CPOX, CRP, CTLA4, CYP2D6, CYP3A5, DOCK3, DPAGT1, ENO1, FECH, GC, H2AX, HLA-A, HLA-E, HSPE1, IFN1@, CXCL8, IL10, IL13, IDO1,
KCNA3, LAIR1, CYP4F3, SMAD4, MGST3, MST1, MT-ATP8, MVD, NGF, NTRK1, PEBP1, PKD1, PLAT, POMC, MED1, PPBP, PTX3, SCT, SKI, SLC15A2, SST, TGFB1, TGM2, THY1, TLR2,
TP53, TFPI2, DEGS1, PPIG, KNTC1, PDPN, LILRB1, MMRN1, SMUG1, IGHV3OR16-7, IGHV3-69-1, CD274, IL22, TLR9, KRT20, IL21, FCRL3, LINC01193, LOC390714, MIR150, MIR34A, MIR193B, MIR181D, CCR2, LOC102723407,
LOC102724971, LOC105379528
